# ramipril

Organism: Homo sapiens
Source: DSigDB
Evidence: PubChem bioassay activity

Targets (1):
- CFTR (CF transmembrane conductance regulator)
